Phenotype: abnormal thiamin level
Species: Mus musculus
Database: Mouse Genome Informatics, Mammalian Phenotype annotations of single-gene genotypes
Description: any anomaly in the concentration of thiamine (vitamin B1), a water soluble vitamin present in fresh vegetables and meats, especially liver
Identifier: MP:0011226
Synonyms: abnormal thiamine level; abnormal vitamin B1 level
Parent terms: is a abnormal vitamin level

Genes whose perturbation gives this phenotype (1):
- Slc19a3 (solute carrier family 19, member 3): Slc19a3<tm1Said>/Slc19a3<tm1Said> PMID:19879271; Slc19a3<tm1.1Nwak>/Slc19a3<tm1.1Nwak> PMID:28665968; Slc19a3<tm1Said>/Slc19a3<tm1Said> PMID:28665968
